SUMOylation Of Transcription Cofactors R-HSA-3899300
Homo sapiens, Enrichr library Reactome 2022

Set type: genes taking part in a curated pathway
Resource: https://reactome.org/download-data

Genes (43):
COMMD3-BMI1, TOPORS, NCOA1, RING1, PPARGC1A, DDX5, CASP8AP2, NPM1, SUMO1, PARK7, ZBTB35, CREBBP, NRIP1, PIAS4, CTBP1, SUMO2, PHC1, EP300, CBX8, PIAS1, UHRF2, DAXX, ING3, CBX2, PHC2,
MRTFA, DDX17, UBE2I, HIPK2, PIAS2, SAFB, ZNF350, PHC3, CBX4, TRIM28, PCGF2, RNF2, PIAS3, SIN3A, NCOR2, SCMH1, MBD1, NCOA2
